Gene set: ARAP1-AS2
Species: Homo sapiens
Database: Enrichr library lncHUB lncRNA Co-Expression
Set type: genes whose expression correlates most with the named gene across public RNA-seq samples
Resource: https://amp.pharm.mssm.edu/lnchub/

Genes (100):
ADCY7, ADGRE2, AGO4, AKNA, ANKRD44, AP5B1, ARAP1, ARRDC5, ATG16L2, ATP9B, BIN2, BOD1L1, BTBD18, C11orf21, C11orf65, CARD8, CBL, CCDC200, CD300E, CD300LB, CD33, CLEC12A, CLEC12B, CNTRL, CYBB,
DENND4B, DEPDC5, DMXL2, DOCK2, DOCK8, EBLN2, EVI2B, FAM186B, FCAR, FCN1, FGR, FMNL1, GAB3, GANC, GAPT, GCNT7, GPR141, IL17RA, INPP5D, IRAK3, ITGAL, KMT2D, LILRA1, LILRA6, LYST,
MEFV, MNDA, MPEG1, MS4A4E, MYCBP2, MYO1F, NAIP, NCKAP1L, NFAM1, NLRC4, NLRP12, NLRP3, NUTM2G, PCNX1, PEAK3, PIK3CG, PLCB2, PTK2B, PTPRC, PTPRE, PXK, RASGRP4, RELT, RGL4, RGS18,
RIPOR2, SIRPB1, SIRPB2, SIRPD, SPDYE1, SPDYE16, SPDYE2, SPDYE21, SPDYE2B, SPDYE5, SPDYE6, SSH2, SUSD1, TET2, TLR8, TMEM71, TMPPE, TNRC6B, TRAPPC10, TSSK4, USP15, WDFY2, ZMYM6, ZNF808, ZNF852
